Organism: Homo sapiens
Source: DrugCentral

Targets (4):
- PIK3CA (phosphatidylinositol-4,5-bisphosphate 3-kinase catalytic subunit alpha): inhibitor; mechanism of action; pIC50 8.337; kinase
- PIK3CB (phosphatidylinositol-4,5-bisphosphate 3-kinase catalytic subunit beta): pIC50 5.92; kinase
- PIK3CD (phosphatidylinositol-4,5-bisphosphate 3-kinase catalytic subunit delta): pIC50 6.54; kinase
- PIK3CG (phosphatidylinositol-4,5-bisphosphate 3-kinase catalytic subunit gamma): pIC50 6.6; kinase

Compound: alpelisib
